SAMSN1
Homo sapiens, Harmonizome dataset Pathway Commons Protein-Protein Interactions

SAM domain, SH3 domain and nuclear localization signals 1. SAMSN1 is a member of a novel gene family of putative adaptors and scaffold proteins containing SH3 and SAM (sterile alpha motif) domains (Claudio et al., 2001 [PubMed 11536050]).[supplied by OMIM, Mar 2008] (NCBI Entrez Gene Database, 64092)

Link: http://www.ncbi.nlm.nih.gov/gene/64092
Set type: interacting protein
Association: protein-protein associations from low-throughput or high-throughput protein-protein interaction data
Measurement: association by data aggregation

Genes (13):
FASLG HDAC1 NEDD4 PILRB SAP30 SFN UBC YWHAB YWHAE YWHAG YWHAH YWHAQ YWHAZ
